GOBP_REGULATION_OF_EXOSOMAL_SECRETION
Homo sapiens, MSigDB 2026.2.Hs, GO biological process

regulation of exosomal secretion

Exact source: GO:1903541

Members (17):
SDC4, PRKN, SNF8, TSG101, HGS, SDCBP, VPS4B, CHMP2A, ATP9A, STAM, RAB7A, VPS4A, SMPD3, SDC1, ATP13A2, IFNG, PDCD6IP
